# DDX41

Organism: Homo sapiens
Source: Harmonizome dataset Pathway Commons Protein-Protein Interactions
Set type: interacting protein
Association: protein-protein associations from low-throughput or high-throughput protein-protein interaction data
Measurement: association by data aggregation

DEAD (Asp-Glu-Ala-Asp) box polypeptide 41. DEAD box proteins, characterized by the conserved motif Asp-Glu-Ala-Asp (DEAD), are putative RNA helicases. They are implicated in a number of cellular processes involving alteration of RNA secondary structure, such as translation initiation, nuclear and mitochondrial splicing, and ribosome and spliceosome assembly. Based on their distribution patterns, some members of the DEAD box protein family are believed to be involved in embryogenesis, spermatogenesis, and cellular growth and division. This gene encodes a member of this family. The function of this member has not been determined. Based on studies in Drosophila, the abstrakt gene is widely required during post-transcriptional gene expression. [provided by RefSeq, Jul 2008] (NCBI Entrez Gene Database, 51428)

Genes (1119):
G3BP2 HNRNPH3 RPL3 HNRNPK LAS1L HUWE1 PSMD13 HNRNPA2B1 KIF4A OXSR1 NUDCD1 LONP1 PARP4 BUB3 TCOF1 GLO1 RPL23 RBMX PDHB POLD1 ACIN1 ZNF207 GPI BRD2 LAD1
PWP1 DDX50 ECT2 SYMPK MED16 FAF1 CPSF6 GCN1 GOLGA4 HNRNPF OLA1 SLC16A1 DDX5 TAF9 SF3A3 XRN2 TBL1XR1 HSPA4 PSMC1 SNRPD1 WDCP STAB1 RBM25 CUL1 SEC23B
MYO1C CNOT10 HDLBP ACTB HADHA LIMS1 HEATR4 INTS12 EEF1A1 KRT16 MYO15B NUF2 SLC25A13 GNL3 HSPA1B EIF2S2 CYLD ARHGEF2 SHPRH BRD4 BLM NUP210 HSPA4L AFG3L2 AKAP8
AHNAK RPTN PLK1 PCNA DNAJC10 CTTN SAMHD1 RBM7 SMC2 DDX47 NUP85 MED12 ATG4B LRRC47 ANKRD52 HCFC1 HSP90B1 PRPH ALB SRSF11 PCBP2 SNRNP70 SNUPN CLASP2 STING1
HNRNPA3 SMC3 PES1 YTHDC2 RPS6KA4 RPS24 ARGLU1 KRT75 RPL12 MAGED2 VPS33A LBR RPL11 PPM1D UBD PRKAG1 YBX3 RBMXL2 FYTTD1 FYCO1 MAP1LC3B ATP5F1B CDC27 RBM15 RPL19
CPSF3 USP47 USP10 TFG ALDH1B1 VPS51 IQCB1 HIP1R TNRC6B TRAP1 TMOD3 CEP57 GTPBP1 TSG101 COPA CCT8 FMR1 ATP2A2 ARAP1 ALPI PSMD11 ASB2 RTCB LRRC59 PRDX3
TAF12 STK24 BUB1 TRMT1L TXN TNFAIP2 PSMC2 HDAC2 PCBP1 LARP1 AP2A1 UBE2M PELP1 POLR3E SLC25A10 NR2F6 RHOT1 ANXA7 HIRA COPS3 GIGYF1 NUDT21 PFKM EXOSC10 UMPS
AGPAT5 CDC5L KANSL1 LMNA KRT2 DHX8 LMO7 DOCK2 NDC80 MIF DOCK5 BZW2 CHAF1A GTF3C2 ETF1 TBL3 DHX15 ILK DPF2 FHOD1 RPL32 DMAP1 TTK RPL18A FUS
EIF4A3 RFC3 ANLN HNRNPM TMPO PSMC5 SRP68 GMPS FASN GEMIN6 PRKDC PSMD12 PLAA SLC25A3 GATAD2A TRRAP AFG2B GTF3C3 INTS1 RFX5 ENOX2 KRT9 SQSTM1 XRCC6 MYC
GGH RBSN SMN2 ORC3 TRIM27 SEC16A ZMYM3 NELFB AHSA1 GPD2 RPS13 ABCF3 PABPC1 ANAPC7 NONO EIF2S1 FTSJ3 RBM43 SNW1 DLGAP4 HNRNPA1 CCDC106 ARFIP1 KATNAL2 CLCF1
TNPO1 ITPK1 PCMT1 NAT10 MRPS31 CHEK1 RPS8 SETX ATG2A KIF2C BCL11B SMCHD1 WRNIP1 BDH1 DDX23 KIF21A ATG7 CTNND1 PAXIP1 SNRPE SRRM2 RBBP4 EIF3B MIDEAS SART1
USP9X HNRNPL RBM10 AMPD1 USP48 TEX10 CDC20 TRIM23 KRT1 PRDX1 MRE11 U2AF1 HDAC1 SEC61A1 SAFB CSE1L SF3B1 MORF4L2 RPL24 RPL13AP3 LIN28A EPB41L5 PARVA SCRIB GSDME
IMMT NIPBL UTP18 SEH1L FLG CLINT1 CNOT12 TUBGCP2 TGM3 BRIX1 KMT2D RFC2 GTPBP2 FANCI STT3A RCBTB1 PSMD3 SLC7A6 IPO9 TBK1 RPL31 CWC15 GSPT1 ROCK2 BRD7
TUBGCP3 NSF PPIA SNRNP200 SNAPC4 COPB1 HNRNPUL1 NPM1 MED17 MELK SNRPA1 MAGEE2 MAP1B MRPL45 WDR48 KLHL12 TUBB MED23 TARDBP MDN1 VPS33B EHD4 MLH1 DDX46 NUMA1
RAB13 BUB1B ARPC2 RPS27L PFN1 CNOT1 RANGAP1 PPP6R3 JUP FLNB MED4 SSR1 XRCC5 ELF2 CHD4 POLR1C PSTPIP2 CPSF4 KRT10 SPTBN1 SSBP1 DNM2 CPSF2 MVP HSPH1
FLOT2 PNN PSMD2 ERCC1 SAFB2 VRK1 USO1 BCL7C HSPA5 USP36 UBC SUPT16H ARCN1 SMARCD1 BAZ1A TUBA1C SNRPD3 RACGAP1 DDB1 MMP2 IQSEC1 NRIP1 MYLK2 ZBED4 AURKA
RPL8 SMARCB1 RNF17 MYO1B SF3B4 STK4 NUP155 THOC2 ATR CHM UBE2S HSPB1 ACTR2 GSTP1 NR2F2 MACF1 NUDT1 RPL17 NUP93 DDX19A MAX SFPQ MYO6 LYAR COPG1
RFC4 SUMO1 AURKB TIAL1 SHROOM3 SPRR1B XPNPEP3 EIF3H FOXK1 CTNNA1 MSH2 EIF3E NUP107 TFRC TUBA4A GOLGB1 KRT13 BICD1 RPF2 KRT24 NFKB2 NOC2L DHX9 PSMC4 CCNT1
CDK1 NBN GTF3C1 CCT4 NIBAN2 KRT71 UPF1 RUVBL1 MRPS5 RNF32-DT CWC27 HSPA9 TUBB1 EIF2D DDX39A AP1B1 IPO7 KRT78 SUN2 NCAPH PRPF6 PRPF40A HNRNPA0 SSUH2 ACTBL2
PPP1CA KIF11 EHD1 YWHAE SREK1 YAE1 NDUFS1 BAG4 DDX19B GTF3C4 EFTUD2 ARHGEF1 TRIM28 FAM91A1 TLE3 NFKB1 PRKRA STK3 DOK1 U2SURP DLAT MED24 TMEM33 HR KYAT3
HNRNPH2 CDC23 RBM17 MRPS15 PTBP3 PDIA6 DRG1 EXOC3 EXOC4 HELLS SEPTIN9 SF3A2 TUBB4B AQR SMTN GTF2I DNAJA1 NUP88 DNAJC13 CHD1L HSP90AA1 SERBP1 KNL1 SNX12 VIM
THAP1 RPL36 ANAPC2 ATP1A1 GEMIN4 HSPA8 TUBG1 ANAPC1 PELO TNXB EPS8L2 ATP5F1A SNX2 ANXA11 DHCR7 NELFCD NFIC PPM1G KRT77 PBRM1 ATG3 SIPA1L2 TIMM50 TPX2 PRP4K
MBD3 DAP3 CNOT3 RAD21 DNAJA2 ACAD11 CDKN2AIP SMARCAD1 TAF5L SRSF3 TIA1 RPS6 PDLIM7 CSTA SMARCA1 CUL3 RPS4Y1 SLC38A12 MAP2K7 MRPS27 CCT2 HSPA12A SMARCE1 NUCLEOLIN EHMT1
PAK4 FYN CHD3 WDR36 DYNC1LI2 GNL2 ATAD3A SRSF1 RAD18 ARF4 ERCC6L RIOK1 TAOK1 RPLP1 MYL6 USP24 AKAP9 PRDX2 BCLAF1 EIF2B4 INTS5 GSN HNRNPDL STK25 PARP1
POLR2A PKM CSTF3 PDCD6 CCT5 FAM120A CGN RPL21 PTBP2 SMARCC1 SF3B2 RPL4 HNRNPR LUC7L2 SNRPA KIF27 EIF5B RPL13 DIAPH1 SRP19 CLTCL1 L3MBTL3 IFRD2 MED27 INTS8
PDCD6IP SUMO2 RHOT2 RPS6KB2 PUF60 EDC4 SRRM1 BZW1 PDXK HNRNPH1 PRDX4 SNRPB2 ACTR3 NCAPD2 SF3A1 MED1 GNA14 TUBB2A PPP1CC AP3B1 USP39 MORF4L1 RPS4X EIF3L HSPA1L
RIF1 EXOC5 ACTN1 SUPV3L1 SRP72 CRK ELAVL1 AFG2A PKLR KPNA1 TPR PSMD1 MAP2K2 EIF4A2 PHB2 COPS6 HIC2 EXOC1 RPS9 ARF5 UBA5 DOCK1 KHDRBS1 COPS5 ABL1
TCF7L2 RPS26 TRIP13 BID FANCD2 PWP2 TRIP12 PFKP CCT3 UPF2 CNN1 NBPF8 PTBP1 RBM14 SNRNP40 SMARCA2 SENP3 WDR33 SCD MED14 RAE1 CEBPZ RBM47 TANC2 GAPDH
SEC24C COPB2 RPL29 EEF2 RUVBL2 RBM45 RNF130 BABAM1 C1QBP YLPM1 HSPA7 XPO6 EEF1G HLTF MPP2 RPL7A ACTR1A RRBP1 TUBGCP4 WDR5 CCNB1 ETV6 EIF4A1 DDX21 SF3B3
CLASP1 COPG2 SCN1A DGAT2L7P CCAR1 TWF1 CARD10 RACK1 CPAP NUP37 MAP2K4 CARM1 ANKFY1 CAPG TLN2 PSMC6 ARID1A AHCTF1 SRSF2 INTS3 IARS1 TCERG1 PURA HSPD1 CPNE3
HAUS7 HSP90AB2P LRWD1 ZNF148 DYNC1LI1 U2AF2 PRPF3 RPL23A TLN1 USP7 PSMC3 HSPA6 SLC27A4 DDX42 DAB2 PABPC1L AHCY PABPN1 SRSF6 PLEC GATAD2B SEPTIN7 ZNF300 CCT7 PUM1
VASP KIFBP MAP1S UBE2Q1 PPFIA1 IPO5 KRT76 UNC45A TRIM24 SCYL2 SLC25A5 UBL4A YY1 ENAH MRPS9 MED12L SMARCC2 SEC31B CAPZA1 HSP90AB1 FUBP1 RPL36AL ACADS TUBB3 ITGB1
RPL38 INTS13 DIDO1 COL1A1 ERAL1 ZBTB7C IMPA1 TMEM160 CDC16 ACTG1 UBN1 TCP1 MPND KRI1 FERMT1 SNRPC DSP PABPC5 CDK9 SRP54 IK HSD17B10 RPLP0 SPEN PRPF19
FIP1L1 LRPPRC CKAP5 HERC2 POLE DAZAP1 PRPF31 IGF2BP1 BCAS2 ZNF326 DEPDC7 KDM1A THOC6 CPSF1 GPAM NUP98 RFX1 NKAP AIFM1 UCHL5 RXRB NCOR1 RBBP5 ANXA1 RCOR1
KPNB1 ZC3HC1 PAICS ARFGEF2 RASSF5 NCOR2 PIK3R4 RPS16 EIF2S3 THOC1 TUFM SMARCA5 EPB41L3 DCTN1 CHERP DDX39B HNRNPD CDK3 SIN3A CAD CCT6A MTA3 PHB1 NSUN5 NRF1
SMPD4 RFC5 POLG HNRNPAB ANAPC5 HCFC2 CTNNB1 EXOC2 RFC1 NUDC API5 PUM2 PRRC2C HNRNPU IRF3 CSK GOLGA3 NACC1 SCAF8 HBS1L KRT14 PICALM ORC2 CLTC MAD1L1
WDR18 EEF1B2 MED13 KAT2A RNPS1 PKN2 SFI1 LDLRAP1 CPSF7 LRRC40 MARK2 RPL3L DDX6 LGALS3BP DYNC1H1 POLR3D GTF3C5 HNF4A MRPS2 CDC73 SMC1A XPO5 PMM1 CDK12 WDR3
ACTL6A ADNP DNM1L APBB1IP DDX17 UBE2N RPLP2 NOTCH3 ELP1 PCNT SSB SLC2A1 MYH9 NOP56 PROSER2 ACTA2 ACTN3 RAD50 SMC4 PTCD3 PABPC3 MRPS22 SNRPB EIF3I MATR3
HDAC6 KPNA2 DIAPH3 RALY ATRX FLG2 RBBP7 ABCF1 PAK1 CCDC9 BRD8 MAP7 DCTN2 RPL7 DTYMK GNB3 STAG2 WIZ CORO1C FEN1 DDX1 E2F3 SFMBT1 SLC25A6 RPS20
DNTTIP1 ZNF638 LIN28B GNAS WRN HNRNPCL1 KRT5 RING1 RNF2 PPP2R1B TECR SHOC2 PEF1 RPS18 TRUB1 RBM4 NOLC1 MLKL RPS7 EEFSEC SYNCRIP NUP205 EXOC7 RRP12 TOGARAM1
SHMT1 MRPL44 GULP1 CAPZB EPPK1 ZC3H11A MAP1A LRRC1 CHD7 RPS25 EXOSC6 KTI12 PCLO PML HP1BP3 CEP250 CAND1 EEF1A2 WAPL ENO1 RMDN3 PRPF8 HNRNPC NCBP1 EIF4G2
RBM39 CHD8 VPS36 NUP153 DHX33 NPLOC4 MYO3B ESR1 PRKCI SLC16A3 PPP2R1A SRSF5 SEC23A STAG1 POGZ MTA2 CTPS1 SP1 PGAP1 THRAP3 PCF11 GTPBP4 ATM MYBBP1A RPS19
EBNA1BP2 CPT1A DDX3X POLR2E ILF2 NCAPG TUBA3E PRCC STAT3 UBA52 TAF15 GFAP MSH6 SRSF4 NCOA3 RANBP2 BTAF1 SHC1 WDR62 PKP3 FLNC EWSR1 NRG1 METTL13 YEATS4
SUGT1 LENG9 RPS11 MCM3 RPS3 NR2C2 SRSF7 MAP2K3 PHGDH TRIM21 CUL9 SPTAN1 PLRG1 ESR2 NF1 DSG1 NUP50 IQGAP1 EEF1D H1-2 MRPS21 PREPL RPL22 TRA2A DOCK8
ADGRF5 TTN GPS2 HTATSF1 CLP1 TOX4 KCNH2 RPS14 EIF3G MTREX ILF3 PARVB SND1 INTS6 RAVER1 RB1 FOXK2 SLC25A4 SYNGAP1

Link: http://www.ncbi.nlm.nih.gov/gene/51428
